315 min post first-cleavage Ce
Caenorhabditis elegans, WormBase development annotations

The time period encompassing the 315th minute post first cleavage at 20 Centigrade with respect to Sulston's lineage tree.

Identifier: WBls:0000426
Parent terms: is a occurrent; is a C. elegans life stage occurring during enclosing embryo; part of enclosing embryo Ce

Genes expressed at this stage: WBPaper00040986 (71):
egl-5, sup-37, fkh-4, elt-6, ceh-41, C50F7.5, alr-1, die-1, ceh-21, sdz-28, mnm-2, B0310.2, tlp-1, unc-130, moe-3, dhhc-10, lin-32, lin-11, nhr-171, cdc-5L, ceh-16, ceh-32, tps-2, attf-4, nhr-49,
myrf-2, zip-8, T22C8.3, tbx-11, C25D7.10, vab-7, eef-1A.1, nhr-25, tbx-9, egl-27, ttx-3, cnd-1, F16B12.6, rad-54.L2, pbrm-1, cep-1, lsy-27, pal-1, ceh-43, ges-1, ama-1, gadr-1, saeg-2, nfyb-1, swsn-7,
ceh-6, dsl-1, mab-5, pha-4, nhr-68, rbm-26, madf-10, pgp-3, nhr-69, lin-39, glp-1, lin-26, dpy-31, nhr-23, R144.3, sma-9, F21D5.9, mir-57, elt-1, eor-1, tbx-8
